DIO1
Homo sapiens, miEAA, NPInter mature

microRNAs (11):
hsa-miR-145-3p, hsa-miR-200b-3p, hsa-miR-200c-3p, hsa-miR-29a-3p, hsa-miR-29b-2-5p, hsa-miR-29c-3p, hsa-miR-3065-3p, hsa-miR-4264, hsa-miR-429, hsa-miR-4326, hsa-miR-556-3p
